Kinase: PKCI/PRKCI
Species: Homo sapiens
Database: PTMsigDB
Category: kinase substrate sites curated by PhosphoSitePlus

Substrates and sites (27):
- AMOT (angiomotin): T750; T536; S538
- BAD (BCL2 associated agonist of cell death): S99; S75; S118
- CDK7 (cyclin dependent kinase 7): T170
- CTTN (cortactin): S261
- DOC2B (double C2 domain beta): S34
- ECT2 (epithelial cell transforming 2): T359
- ELF3 (E74 like ETS transcription factor 3): S68
- EP300 (EP300 lysine acetyltransferase): S89
- EZH2 (enhancer of zeste 2 polycomb repressive complex 2 subunit): T487; S690; T345
- EZR (ezrin): T567
- FBXW7 (F-box and WD repeat domain containing 7): S10; S18
- GLI1 (GLI family zinc finger 1): S243; T304
- KLF10 (KLF transcription factor 10): S384; T445
- MAPT (microtubule associated protein tau): S352; S324; S293; S258
- MARK2 (microtubule affinity regulating kinase 2): T596
- MARK3 (microtubule affinity regulating kinase 3): T564
- NFE2L2 (NFE2 like bZIP transcription factor 2): S40
- NUMB (NUMB endocytic adaptor protein): S295; S7; S276
- PARD3 (par-3 family cell polarity regulator): S827
- PARD6A (par-6 family cell polarity regulator alpha): S345
- PPP1R14C (protein phosphatase 1 regulatory inhibitor subunit 14C): T73
- ROCK1 (Rho associated coiled-coil containing protein kinase 1): T1334; S1333; T1337; T1024; S1341
- RPS6KB2 (ribosomal protein S6 kinase B2): S473
- SP1 (Sp1 transcription factor): S59
- UBTF (upstream binding transcription factor): S412
- VIM (vimentin): S34; S39; S56
- YKT6 (YKT6 vesicular SNARE protein): S174
